Organism: Xenopus tropicalis
Source: Alliance of Genome Resources disease annotations
Evidence codes: IEA electronic annotation

Associated genes (3):
- lyst (lysosomal trafficking regulator): implicated via orthology, IEA based on BPH1 (Sce), LYST (Hsa), Lyst (Mmu), Lyst (Rno), mv (Dme)
- wdfy3 (WD repeat and FYVE domain containing 3): implicated via orthology, IEA based on BPH1 (Sce)
- wdfy4 (WDFY family member 4): implicated via orthology, IEA based on BPH1 (Sce)

Disease: Chediak-Higashi syndrome
A syndrome characterized by oculocutaneous albinism, immune deficiency, coagulation deficiency and neuropathy and that has material basis in homozygous or compound heterozygous mutation in the lysosomal trafficking regulator gene (LYST) on chromosome 1q42.
Identifier: DOID:2935
Synonyms: Chediak - Steinbrinck anomaly; Chediak-Steinbrinck-Higashi syndrome; CHS; Chédiak-Higashi syndrome; neutropenia and hyperlymphocytosis with large granular lymphocytes; oculocutaneous albinism with leukocyte defect
Parent terms: is a autosomal recessive disease; is a phagocyte bactericidal dysfunction; is a Syndromic Oculocutaneous Albinism; is a Hereditary Autoinflammatory Diseases
